Relations of Homo sapiens ZNF512 in MSigDB transcription factor motif sets, through Pathway Commons

ZNF512 has its expression controlled by ELK1; GABPA; GABPB2; MAF; PAX4; SP1.